HP_DECREASED_TOTAL_CD8_T_CELL_NUMBER
Homo sapiens, MSigDB 2026.2.Hs, Human Phenotype Ontology

Decreased total CD8+ T cell number. Abnormal decrease of the absolute number of cytotoxic CD3+CD8+ T cells (measured the absolute count per volume or as percentage of total CD3+ T cells in the blood), compared to a reference range for a given sex and age-group. These are usually measured within the TCR alpha/beta positive population. []

Exact source: HP:5210425

Members (18):
PIK3CG, RAG2, WIPF1, CD8A, NHEJ1, RAG1, IL7R, EXTL3, IKBKB, CD3G, COPG1, ZAP70, DCLRE1C, WAS, IL2RG, NSMCE3, ITPR3, AK2
